Transcription factor: ETV2 (ETS variant transcription factor 2)
Species: Homo sapiens
Database: ChEA3 tissue library, ovary
Content: genes co-expressed with the factor in samples of this tissue

Co-expressed genes (300):
RPS6KB2, S1PR3, RABGGTA, RP11-331F4.1, AC139712.2, PRR21, RP4-800M22.2, RPSAP64, MRPL23, RPLP1P6, DGKZP1, AC254995.1, DBNL, NT5M, CLUHP4, BRAT1, TREX2, TEDC1, RIN1, WNT16, DENND1C, SSNA1, AIP, POLL, SLC25A6P4,
PRADC1, SUV39H1, ATG4D, RNASEH2A, RHBDD3, OR5AN2P, RPSAP9, IFRD2, DOHH, TNP2, CEP131, AC145212.2, RP11-534L20.4, WDR18, ATOH7, C1orf35, HMGA1P8, RP11-1109M24.7, SCAMP3, GFER, MTG1, ADRM1, SNX8, RP11-941H19.1, ANTKMT,
HMBS, REXO1, IGLV4-69, SAP18P2, AC087163.2, RPS5, TRMT61A, C19orf25, RASAL3, SGTA, PUSL1, MRPS34, RAB40C, DPM2, UQCC6, CTDP1, RP11-417N10.5, DYNC2I2, TMEM255B, TMEM115, RP11-34P13.16, HROB, WNT9A, PAK4, SRM,
OR6D1P, CD320, OXCT2, METTL26, ATAD3A, C1orf159, MED16, RBM14, RPSAP54, DRD4, PSAT1P2, RUNX3, TENT5B, RBM42, AC093106.6, TEX44, GLIS1, SF3A2, BOLA2B, KRT8P3, OR5AL1, THAP8, MLST8, ACOT7, ACRBP,
ARHGEF19, ZNF598, FAM174C, RPS27P23, RAD1P1, PAK6, MAGEB1, NELFB, AC108059.4, DPP7, RNF126, RPL23AP80, RPL12P21, CHTF18, NDUFB10P1, SLC25A39, RPLP2P1, RP11-679I18.4, AC002075.4, RP11-262M14.2, RP11-609L23.2, RABL6, KRTAP5-4, MRPL17, RP11-252I14.1,
TMEM161A, GPR137, UBE2L4, SETP7, CLPP, RPS2P2, AURKAIP1, RP11-697E2.7, DNASE1L2, RP11-158D2.1, RP1-308E4.1, POLDIP2, PHB1, PEX10, MPV17L2, FDPSP4, RPS7P12, MIX23P5, RPS27P29, RP11-336N8.2, CICP18, AC007064.22, DVL3, CTA-326K9.1, CLTB,
CTD-2122P11.1, AC002310.10, RP11-646E18.3, CICP2, POLD2, SFR1P1, FBXW9, CDCA4P1, RPS2P7, DDX49, TAF9BP2, NCLN, MGAT4EP, EBAG9P1, OR4A11P, ZNF787, SCAND1, NPDC1, IRF2BP1, FLYWCH2, RP11-419M24.1, GRPEL2P1, OR2V1, AKT1S1, CPTP,
CCDC124, YJEFN3, TUT1, FZR1, RP11-359H3.4, ZBTB17, NOC2L, FANCA, TEKTIP1, TRIM28, SLC35H1, MIEF2, FAAP20, MXD3, PRR11, TBL3, TRBV5-6, RUVBL2, LRRC45, VN2R3P, DNAJC4, TP53I13, RP11-30L15.4, ZNF815P, OGFOD1P1,
YIF1B, RPL29P12, KATNB1, PRAF2, CDK11B, ZNF444, COPE, RP11-179A10.2, RP5-849H19.2, HSPE1P27, SIRT6, URM1, DNAJC19P8, RPL14P3, METRN, HNRNPA3P1, TUBGCP2, HNRNPDLP2, VSNL1, FBXL15, PHLDB3, GSTT4, FAM171A2, RP11-12D5.6, WRAP53,
MIF, H2AX, HAGHL, TAF6L, LMNA, PRX, AC005086.2, GDPD5, AC000095.9, ZNHIT2, USF2, SLC19A4P, OR4N1P, SETP1, TCF3, ADM5, TSSC4, LRFN4, RNF26, SLAMF9, MZT2B, AC002398.9, POLD1, RP5-994D16.11, CCNQ,
RAB1B, RP11-87O11.1, RPS2, SLX9, RP11-341D18.5, STUB1, RP11-193H5.8, CTD-2318O12.1, ARFGAP1, CSK, BOLA2P3, ANKRD29, YDJC, ATP5F1D, CD8B2, MAZ, UBXN6, CCDC71, CTD-2550O8.5, INCENP, ERCC2, RP11-123N4.4, SERPINB13, TSR3, CORO1B,
MRPL12, UBALD1, G6PC3, CTRL, KRT17P3, GPS1, DMWD, PRR7, PAFAH1B3, PNPLA2, NOP56P3, RP1-140K8.2, KMT5C, TMEM191B, VPS51, GMPPA, CBX5P1, MYG1, RP11-397J20.1, SPATC1L, RHBDF1P1, ARFIP2, OTUB1, GAR1, PPAN
